Organism: Staphylococcus aureus USA300
Source: iModulonDB, dataset staph_precise165
Method: independent component analysis of an RNA expression compendium
Expression variance explained: 1.23%

Member genes:
- ilvD (USA300HOU_RS11060): dihydroxy-acid dehydratase [Amino acid transport and metabolism]
- ilvB (USA300HOU_RS11065): acetolactate synthase, large subunit, biosynthetic type [Amino acid transport and metabolism]
- ilvN (USA300HOU_RS11070): acetolactate synthase [Amino acid transport and metabolism]
- ilvC (USA300HOU_RS11075): ketol-acid reductoisomerase [Amino acid transport and metabolism]
- leuA (USA300HOU_RS11080): 2-isopropylmalate synthase [Amino acid transport and metabolism]
- leuB (USA300HOU_RS11085): 3-isopropylmalate dehydrogenase [Amino acid transport and metabolism]
- leuC (USA300HOU_RS11090): 3-isopropylmalate dehydratase large subunit [Amino acid transport and metabolism]
- leuD (USA300HOU_RS11095): 3-isopropylmalate dehydratase small subunit [Amino acid transport and metabolism]
- ilvA (USA300HOU_RS11100): L-threonine dehydratase biosynthetic IlvA [Amino acid transport and metabolism]

iModulon: ILVopr iModulon
Function: AA/Nucleotide Metabolism
Category: regulatory
